mouse cells, KO target genes
Homo sapiens, Enrichr library Enrichr Users Contributed Lists 2020

Set type: gene lists contributed by users
Resource: https://maayanlab.cloud/Enrichr

Genes (217):
ABLIM1 ACSL4 ADAMTS1 ADGRB2 ADGRG6 ADGRL2 AEBP1 AKAP12 ALDH1A1 ALDH1L1 AMBP AMPD3 ANTXR1 APOB APOE ARHGEF26 ARMCX2 ATG9B ATP1B1 ATP8A1 ATP9A BCL2L15 BICC1 BNC1 BST1
C3 CASP12 CCL2 CD14 CD38 CD63 CDH3 CDH6 CEBPD CFB CFH CFI CLDN18 CLDN2 CLDN3 CLDN4 CLDN7 CLEC2D CLU COL16A1 CP CPN1 CRISP1 CRYAB CTSH
CX3CL1 CXCL12 CXCL16 CXCL17 CXCL5 CXCL6 CXXC5 CYP1B1 DAB2 DCBLD1 DCLK1 DDIT4L DDX3Y DOK2 ECSCR EGFR EHF ENPP2 EPCAM FAM111A FAM149A FAM184A FGD3 FGFR2 FGFR4
FILIP1L FJX1 FLRT3 FOXJ1 FSTL1 GABRP GAS5 GATA5 GC GCLC GDA GNAI1 GPR50 GPRC5C GPX3 GSTK1 GSTM2 HEXA HHEX HS3ST1 HS6ST2 HSPB8 IGSF23 IGSF5 IL18
IL1RN IL33 IL5RA IMPACT ITGA1 ITIH2 IVL KDM5D KLHL13 KRT23 LBP LDHB LY6E MAL2 MAOB MAP2 MCTP1 MGST1 MMP13 MMP2 MUC1 MYCN NDN NEDD9 NT5E
OCLN OLFML2B ORAI2 OSGIN1 OSMR PAK3 PALMD PAMR1 PARP8 PAWR PCP4L1 PDE8A PDXK PDZK1IP1 PEG3 PHYHD1 PIK3C2G PLA2G7 PLAT PLEKHH2 PLK2 PLS3 PROM1 PRR15L PTGDS
PTGS1 PTPN13 PTPN22 RAB11FIP5 RAB32 RASSF3 RASSF9 RCN1 RHOQ SAT1 SCX SEMA3F SEMA4A SEMA4F SEPHS2 SERINC2 SERPINB9 SERPINE2 SGCE SGMS2 SH2D4A SLC12A2 SLC15A2 SLC16A2 SLC20A1
SLC25A45 SLC37A3 SLC39A4 SLCO3A1 SLCO4A1 SMPD3 SNRPN SNURF SOCS2 SORBS2 SPP1 SPRR1A STK26 SUMO3 TBC1D2B TGM2 THBD THBS1 THSD7A TIMP3 TLCD2 TM4SF20 TM4SF4 TMEM102 TMEM150A
TMEM176A TMEM176B TMLHE TNS4 TSPAN13 TSPAN6 TTC9 TUBB2A UBE2L3 UBE2L5 UGGT2 UPK1B UPK3B UTY VASN VCAM1 WT1
